Medium-Chain Acyl-Coenzyme A Dehydrogenase Deficiency
Homo sapiens, Harmonizome dataset DisGeNET Gene-Disease Associations

Link: https://www.disgenet.org/browser/0/1/0/C0220710
Set type: disease
Association: gene-disease associations curated from genetic association studies
Measurement: genetic association by data aggregation from genome-wide association and other genetic association studies

Genes (13):
ACADM ACADS ARSA CDH15 CHPT1 CPT1A CPT1B CPT2 KIT NPHS1 SLC17A5 SOCS6 TSPO
